Citrate hydro-lyase (ACO2)
Therapeutic Target Database, literature-reported target

Gene: ACO2
Synonyms: Aconitase; ACO2
Class: Alpha-carbonic anhydrase
EC number: EC 4.2.1.3
Function: Catalyzes the isomerization of citrate to isocitrate via cis-aconitate.

Drugs by highest clinical status
Investigative: Aconitate Ion (inhibitor); Alpha-Methylisocitric Acid (inhibitor); 4-Hydroxy-Aconitate Ion (inhibitor); Tricarballylic Acid (inhibitor); Isocitric Acid (inhibitor)
